# inner ear development

Organism: Macaca mulatta
Source: Gene Ontology annotations
Aspect: biological process
Evidence codes: IBA biological aspect of ancestor; IEA electronic annotation; ISS sequence or structural similarity

The process whose specific outcome is the progression of the inner ear over time, from its formation to the mature structure.

Genes annotated directly (4):
- EYA4 (EYA transcriptional coactivator and phosphatase 4): involved in, IBA
- GJB2 (gap junction protein beta 2): involved in, IBA
- MSX1 (msh homeobox 1): involved in, IEA; ISS
- PI4KB (phosphatidylinositol 4-kinase beta): involved in, IBA; IEA

Genes annotated directly: involved in, IEA (13):
- HOXA1 (homeobox A1)
- JAG1 (jagged canonical Notch ligand 1)
- KCNQ1 (potassium voltage-gated channel subfamily Q member 1)
- LHX3 (LIM homeobox 3)
- NEUROD1 (neuronal differentiation 1)
- NEUROG1 (neurogenin 1)
- PCDH15 (protocadherin related 15)
- PTPN11 (protein tyrosine phosphatase non-receptor type 11)
- ROR1 (receptor tyrosine kinase like orphan receptor 1)
- SIX1 (SIX homeobox 1)
- STOX1 (storkhead box 1)
- TGFB2 (transforming growth factor beta 2)
- TIFAB (TIFA inhibitor)

Further genes annotated to more specific terms (48):
HPN PLS1 COL2A1 OTOL1 POU3F4 CLRN2 EPHA4 OTOP1 MCM2 TPRN USH1C GABRA5 AP3D1 MYO6 TSKU SOX9 SPARC TMIE ATP2B2 PAFAH1B1 SOD1 TBX3 PAX8 USH2A GABRB2
OC90 SLC30A4 TBX2 SOBP NECTIN3 LRIG1 ADAM10 ATP6V1B1 GRXCR1 GABRB3 WHRN SLC4A7 ATP8B1 CHD7 IFT88 JAG2 MYO3B BLOC1S6 ATP8A2 TTC39C EPHB2 NECTIN1 EYA1

Identifier: GO:0048839
Parent terms: is a animal gross anatomical part developmental process; part of ear development
Child terms with annotated genes: inner ear morphogenesis (29); otolith development (8); inner ear receptor cell differentiation (20); semicircular canal development (3); otic vesicle development (3); cochlea development (20)
